Organism: Homo sapiens
Source: Probes & Drugs

Targets (22):
- SIGMAR1 (sigma receptor chaperone 1): biochemical pActivity 6.52
- HRH3 (histamine receptor H3): biochemical pActivity 5.77
- HTR2C (5-hydroxytryptamine receptor 2C): biochemical pActivity 6.34; cellular pActivity 6.9
- DRD3 (dopamine receptor D3): cellular pActivity 6.3
- HRH1 (histamine receptor H1): biochemical pActivity 6.3; cellular pActivity 5.96
- HTR5A (5-hydroxytryptamine receptor 5A): biochemical pActivity 5.48
- HRH2 (histamine receptor H2): cellular pActivity 5.37
- SLC6A2 (solute carrier family 6 member 2): cellular pActivity 4.64
- SLC6A4 (solute carrier family 6 member 4): biochemical pActivity 6.3; cellular pActivity 5.61
- ADRA2C (adrenoceptor alpha 2C): biochemical pActivity 5.83; cellular pActivity 6.3
- HTR2A (5-hydroxytryptamine receptor 2A): biochemical pActivity 6.66; cellular pActivity 7.56
- HTR6 (5-hydroxytryptamine receptor 6): biochemical pActivity 6.81; cellular pActivity 7.08
- HTR7 (5-hydroxytryptamine receptor 7): biochemical pActivity 7.05; cellular pActivity 7.77
- SLC6A3 (solute carrier family 6 member 3): biochemical pActivity 5.5; cellular pActivity 4.63
- ADRA2B (adrenoceptor alpha 2B): biochemical pActivity 6.14
- HTR1B (5-hydroxytryptamine receptor 1B): biochemical pActivity 6.13; cellular pActivity 6.89
- HTR1D (5-hydroxytryptamine receptor 1D): biochemical pActivity 6.91; cellular pActivity 6.82
- HTR1A (5-hydroxytryptamine receptor 1A): biochemical pActivity 7.71; cellular pActivity 6.76
- OPRK1 (opioid receptor kappa 1): biochemical pActivity 5.95
- HTR1E (5-hydroxytryptamine receptor 1E): biochemical pActivity 6.3; cellular pActivity 6.38
- HTR2B (5-hydroxytryptamine receptor 2B): biochemical pActivity 7.23; cellular pActivity 7.5
- ADRA2A (adrenoceptor alpha 2A): biochemical pActivity 6.67

Compound: PD019558
